Kinase: DYRK3 (dual specificity tyrosine phosphorylation regulated kinase 3)
Species: Homo sapiens
Database: KEA3, ARCHS4.coexp library
Content: genes co-expressed with the kinase across public RNA-seq samples

Co-expressed genes (300):
STAT5A, IPO7, ERP29P1, PIM1, VEGFC, HBD, SEC61A1, BMP2K, TPM4, SQSTM1, CD274, RASL11A, CAPRIN1, PHF7, CAPN2, KCNH2, NIPAL4, DNAJB9, TRAK2, MSANTD3, BLVRB, TFRC, CORO1C, TNFRSF12A, XPO7,
ADORA2A, NUDT4, TICAM1, ITGB1, MSC, RPA2P2, IL36G, PRDX1P1, CXCL8, KLF1, ANXA5, CR1L, CCL3L1, ITGA5, OSBP2, STEAP3, EXO1, GNG12, MICAL2, GARS1, IL1B, HMBS, RPS7P4, CALU, MGAT2,
CAVIN1, RPL24P8, SHC1, CLIC4, EHD1, BCL2A1, H2AC15, PTGS2, ICAM1, H2BC3, ATF4P4, PRELID2P1, MICALL1, YKT6, CXCL2, SPTB, PTPN1, TRIP10, PALM2AKAP2, FH, PI4K2A, SERBP1P6, PPIAP19, NIBAN2, ALDH1A2,
PICALM, CCDC71L, HK1, H4C8, TSPAN4, DYNLL1P5, GBE1, UAP1, NSMAF, E2F6, IL1RN, UBQLN1, IL10, TMEM185B, SLC43A3, KLHL21, SLC3A2, RUMY3, TEX261, LAMP1, MFSD2A, TMED7-TICAM2, IL27, HSPA9, CD44,
NUDT4P2, RNF19B, CLPB, EPB42, NRIP3, PDIA3P1, TNIP1, TUBB6, TNF, H2AC7, PKLR, H1-2, TMCC2, ZC3H12A, SOCS3, ABTB2, UBE2E1, PKM, XK, PVR, PPP1R15A, ADM, VIM, TFDP1, PRAME,
CALR, GALNT2, PES1, YWHAEP1, ATP13A3, CTSL, IRAK2, HASPIN, ACOD1, SLC30A1, GYPA, KCNN4, CPED1, RAB3IL1, TMED2, TPRA1, TP53BP2, HDGF, ADAM9, UBAP1, YBX1, RAB11FIP5, EXT1, E2F7, SLFN14,
TRIM10, UBR4, DAPK3, ABCB10, CHMP4BP1, HLX, AMPD3, CCL3L3, ECM1, KMO, MINPP1, CD59, ITGAV, LMNA, EXT2, SPSB1, CDKN1A, H2BC11, ELK1, SRXN1, UHMK1, ENTPD7, PNP, PSMD10P3, NUDT4B,
CCRL2, GATA1, CLCF1, SPHK1, LRP12, CXCL3, HMGN2P28, TSLP, HDLBP, NCR3LG1, TM4SF19-DYNLT2B, SURF4, TNFAIP6, NCEH1, TMEM63B, ABCB10P4, UBAC1, LACTB, ARHGEF2, UBE2Z, CANX, ERMAP, KEL, ADA, H1-4,
RPN1, CSF3, MMP14, OR4K11P, CREG1, SERPINB8, H4C14, IL6, SQOR, RUMY1, IL15RA, SPTA1, H2AC20, RSAD2, SND1, HBG2, SLC6A9, DAP, HEXB, SDE2, H2AC17, ANKRD7, RAB35, TNFSF9, PLAUR,
PIM3, VAT1, DUSP5, TAL1, GEM, LRRC59, ALYREF, H4C6, EMP1, CRIM1, FNIP2, KIRREL1, RHEB, HEMGN, USP12, MPZL1, SOD2, FOSL1, HNRNPKP4, MAP2K3, OSGIN1, H2BC17, TSSK5P, CFAP99, GK2,
DHX9, CDC42P6, ERFE, AEN, RIPOR3, SLC7A11, FECH, FAM20B, CPOX, SLC2A6, INSIG1, ETF1, DRAM1, INHBA, RIPK2, PFKFB3, MAPKAPK2, IKBIP, TNIP3, FRMD6, OR2W1, ZNF622, ANK1, PPIF, PTX3,
RCN1, GSTO1, FPGS, ATF3, GCLM, H2BC4, TRAF1, SNX9, PANX1, TXNRD1, KIF2C, H2AC16, MAFG, RACGAP1, H2AC14, RTP2, NT5E, ARL8B, SERPINB2, FBXO30, YOD1, IER3, SLAMF7, RHAG, PPP1R15B
